cellular response to cold
Arabidopsis thaliana, Gene Ontology annotations

Any process that results in a change in state or activity of a cell (in terms of movement, secretion, enzyme production, gene expression, etc.) as a result of a cold stimulus, a temperature stimulus below the optimal temperature for that organism.

Identifier: GO:0070417
Synonyms: cellular response to cold stress
Parent terms: is a response to cold; is a cellular response to stress
Child terms with annotated genes: cellular response to freezing (3)
Aspect: biological process
Evidence codes: IBA biological aspect of ancestor; IDA direct assay; IEA electronic annotation; IEP expression pattern; IGI genetic interaction; IMP mutant phenotype; NAS non-traceable author statement

Genes annotated directly (33):
- AKR2 (ankyrin repeat-containing protein 2): acts upstream of or within, IGI with KCS1 PMID:32433816
- AT1G20823 (RING/U-box superfamily protein): acts upstream of or within, IMP PMID:26086094
- AT1G54380 (spliceosome protein-like protein): acts upstream of or within, IMP PMID:26170331
- AT4G16150 (calmodulin-binding transcription activator 5): acts upstream of or within, IGI with AT1G67310, SR1, AT3G16940, AT4G16150 PMID:28351986
- AZI1 (azelaic acid induced 1): involved in, IMP PMID:21492954
- BAG7 (BCL-2-associated athanogene 7): acts upstream of or within, IMP PMID:20231441
- BCB (blue-copper-binding protein): acts upstream of or within, IMP PMID:26393916
- BGLU21 (Glycosyl hydrolase superfamily protein): acts upstream of or within, IEP PMID:19965874
- BGLU22 (Glycosyl hydrolase superfamily protein): acts upstream of or within, IEP PMID:19965874
- COR314-TM2 (cold regulated 314 thylakoid membrane 2): acts upstream of or within, IEP PMID:18643950
- COR413IM1 (COLD REGULATED 314 INNER MEMBRANE 1): acts upstream of or within, IEP PMID:18643950
- CP12-2 (CP12 domain-containing protein 2): involved in, IEP PMID:18974062
- CYS1 (cystatin-1): acts upstream of or within, IEP PMID:20526604 | involved in, IBA
- emb1220 (pre-mRNA processing ribonucleoprotein binding region-containing protein): acts upstream of or within, IMP PMID:25684655
- GLR3.4 (glutamate receptor 3.4): involved in, IEP PMID:15864638
- GN (sec7 domain-containing protein): acts upstream of or within, IDA PMID:30362633
- HK2 (histidine kinase 2): involved in, IMP PMID:20463025; IBA; IEA
- HK3 (histidine kinase 3): involved in, IMP PMID:20463025; IBA; IEA
- KCS1 (3-ketoacyl-CoA synthase 1): acts upstream of or within, IGI with KCS1 PMID:32433816
- NAC062 (NAC domain containing protein 62): acts upstream of or within, IMP PMID:19947982
- OCT3 (organic cation/carnitine transporter 3): involved in, IEP PMID:18710496
- OCT5 (organic cation/carnitine transporter5): involved in, IEP PMID:18710496
- PYK10 (Glycosyl hydrolase superfamily protein): acts upstream of or within, IEP PMID:19965874
- RECQ4A (DNA helicase (RECQl4A)): involved in, IEP PMID:12856935; IEA
- RECQ4B (RECQ helicase L4B): involved in, IEP PMID:12856935; IEA
- RECQI1 (RECQ helicase l1): involved in, IEP PMID:12856935
- SAP10 (stress-associated protein 10): acts upstream of or within, IEP PMID:21695274
- SLD1 (Fatty acid/sphingolipid desaturase): involved in, IMP PMID:22023480; IEA
- SLD2 (Fatty acid/sphingolipid desaturase): involved in, IMP PMID:22023480; IEA
- SR1: acts upstream of or within, IGI with AT1G67310, SR1, AT3G16940, AT4G16150 PMID:28351986
- SWEET17 (Nodulin MtN3 family protein): involved in, IEP PMID:23583552
- VEL2 (vernalization5/VIN3-like protein): involved in, IEP PMID:17174094
- VIN3 (Fibronectin type III domain-containing protein): involved in, IEP PMID:17174094

Genes annotated directly: involved in, IBA (4):
WOL CYSB CYSA AT5G05110

Shown not to apply (3):
- CP12-1 (CP12 domain-containing protein 1): involved in, IEP PMID:18974062
- CP12-3 (CP12 domain-containing protein 3): involved in, IEP PMID:18974062
- DSPTP1 (dual specificity protein phosphatase 1): involved in, NAS PMID:10036776

Further genes annotated to more specific terms (3):
AT3G55580, DREB26, Rap2.6L
